Gene set: Phagocyte
Species: Homo sapiens
Database: Enrichr library Jensen TISSUES
Set type: genes or proteins expressed in a tissue or cell type
Resource: http://tissues.jensenlab.org/

Genes (23):
- A2M (alpha-2-macroglobulin)
- APOH (apolipoprotein H)
- CTLA4 (cytotoxic T-lymphocyte associated protein 4)
- ESAM (endothelial cell adhesion molecule)
- F2 (coagulation factor II, thrombin)
- FOXP3 (forkhead box P3)
- GP1BA (glycoprotein Ib platelet subunit alpha)
- HAVCR2 (hepatitis A virus cellular receptor 2)
- ITGA2B (integrin subunit alpha 2b)
- ITGB3 (integrin subunit beta 3)
- NAAA (N-acylethanolamine acid amidase)
- PLG (plasminogen)
- POMC (proopiomelanocortin)
- PPBP (pro-platelet basic protein)
- SELP (selectin P)
- SERPINC1 (serpin family C member 1)
- SERPINE1 (serpin family E member 1)
- SERPING1 (serpin family G member 1)
- THBD (thrombomodulin)
- THPO (thrombopoietin)
- TNFRSF9 (TNF receptor superfamily member 9)
- TNFSF13B (TNF superfamily member 13b)
- WDTC1 (WD and tetratricopeptide repeats 1)
